Gene list: CILNIDIPINE
Species: Homo sapiens
Database: Harmonizome dataset DGIdb Drug Targets 2026
Link: https://dgidb.org/results?searchType=drug&searchTerms=CILNIDIPINE
Set type: drug
Association: protein-drug associations by data aggregation and curation
Measurement: association by data aggregation

Genes (7):
CACNA1B, CACNA1F, CACNA1D, CACNA1S, CACNA1C, GMNN, AR
